Compound: talbutal
Species: Homo sapiens
Database: DrugCentral

Targets (16):
- GABRG1 (gamma-aminobutyric acid type A receptor subunit gamma1): positive allosteric modulator; mechanism of action; ion channel
- GABRB3 (gamma-aminobutyric acid type A receptor subunit beta3): positive allosteric modulator; mechanism of action; ion channel
- GABRE (gamma-aminobutyric acid type A receptor subunit epsilon): positive allosteric modulator; mechanism of action; ion channel
- GABRG3 (gamma-aminobutyric acid type A receptor subunit gamma3): positive allosteric modulator; mechanism of action; ion channel
- GABRA4 (gamma-aminobutyric acid type A receptor subunit alpha4): positive allosteric modulator; mechanism of action; ion channel
- GABRA6 (gamma-aminobutyric acid type A receptor subunit alpha6): positive allosteric modulator; mechanism of action; ion channel
- GABRA5 (gamma-aminobutyric acid type A receptor subunit alpha5): positive allosteric modulator; mechanism of action; ion channel
- GABRB1 (gamma-aminobutyric acid type A receptor subunit beta1): positive allosteric modulator; mechanism of action; ion channel
- GABRA2 (gamma-aminobutyric acid type A receptor subunit alpha2): positive allosteric modulator; mechanism of action; ion channel
- GABRA1 (gamma-aminobutyric acid type A receptor subunit alpha1): positive allosteric modulator; mechanism of action; ion channel
- GABRB2 (gamma-aminobutyric acid type A receptor subunit beta2): positive allosteric modulator; mechanism of action; ion channel
- GABRD (gamma-aminobutyric acid type A receptor subunit delta): positive allosteric modulator; mechanism of action; ion channel
- GABRP (gamma-aminobutyric acid type A receptor subunit pi): positive allosteric modulator; mechanism of action; ion channel
- GABRQ (gamma-aminobutyric acid type A receptor subunit theta): positive allosteric modulator; mechanism of action; ion channel
- GABRG2 (gamma-aminobutyric acid type A receptor subunit gamma2): positive allosteric modulator; mechanism of action; ion channel
- GABRA3 (gamma-aminobutyric acid type A receptor subunit alpha3): positive allosteric modulator; mechanism of action; ion channel
